# EIF2C2

Organism: Homo sapiens
Source: miEAA, TransmiR Transcription factors precursor

microRNAs (11):
- hsa-let-7a-5p
- hsa-let-7b
- hsa-let-7c
- hsa-let-7d
- hsa-let-7e
- hsa-let-7f-5p
- hsa-let-7g
- hsa-let-7i
- hsa-mir-142
- hsa-mir-150
- hsa-mir-451a
